COLO 678
Homo sapiens, Harmonizome dataset Klijn et al., Nat. Biotechnol., 2015 Cell Line Gene Expression Profiles

Set type: cell line
Association: gene-cell line associations by differential expression of gene across cell lines
Measurement: gene expression by RNA-seq

High expression (831):
SP6, SUCO, B4GALT5, FGD3, FBXO22, FBXO22-AS1, SHROOM1, UPK2, DHRS11, ANXA9, DLG1, SPG21, GLB1L2, FDXR, SLC2A1-DT, ANKRA2, BLOC1S2, MYO15A, LRRC37BP1, RAB25, PROSER2, PRSS23, SAC3D1, PRICKLE4, ZNF488, STX17-AS1,
TNFRSF10C, DDB2, FUCA1, COASY, SERINC2, PRDX6, NUFIP2, EI24, NEDD9, TLCD1, HSBP1L1, SGPL1, ZNF219, FLNB-AS1, PEX12, FTH1, MEN1, C11ORF48, TEFM, BBC3, OTUB1, BCAR1, TMEM223, DENND2D, CYSRT1,
DCUN1D3, GSS, ZDHHC24, HSD17B1, ARHGAP23, MSH3, SCRN2, ZFP36L1, ATP6AP1L, NET1, NF1, TRAF4, MRM1, SMARCE1, GATA2, GNPAT, TNFRSF19, MDM2, BSCL2, NAA40, DRG2, EED, RDM1, CYP1A1, RASL10B,
SNHG17, PBX4, PIGC, COPRS, HEXB, RHOT1, RAD51L3-RFFL, LOC100130547, WIPF2, KRT10, TMEM179B, TM7SF3, KDM1A, BID, IFT52, SLC25A10, TBC1D3, CCDC90B, C17orf75, NLE1, PTK6, DUSP14, SIRT7, PSMB3, NYNRIN,
CHMP4B, CTSH, NECTIN1, NDUFAF8, RHEB, NANOS1, ZNHIT3, POLR2G, AGGF1, SEC11A, FAM169A, UQCC3, ERGIC3, APOBEC3F, AEN, SLC2A1, TAF15, MMRN2, TP53I13, SLC2A8, CUL1, CDC6, CISD3, TSPAN14, PPM1H,
SNHG11, PCOTH, RPL23, ACOX1, GRIN2C, ARMC7, ADAP2, CD9, PHLDA3, BZW2, CDC42BPA, PIGU, PLAT, SURF1, LRTOMT, TSTD1, PPCDC, SLC39A1, SLC9A8, NECTIN4, GRN, TUT1, TMEM120B, SUPT20H, KIAA1217,
RPS27L, C19orf25, RFFL, LASP1, MUC20, ZDHHC12, TAF4, NINJ1, TSPAN1, MRPL45, TRIAP1, POP5, LYRM1, YDJC, TINAGL1, SSH3, TMEM139, BAX, MLLT6, KLHDC9, RHOF, TMEM258, C2CD2L, ZNF703, PCGF2,
TTC13, MIPEP, SEPTIN8, PWWP2B, AIFM2, NADSYN1, LAMTOR2, PAFAH1B2, FAM217B, NMB, DPAGT1, APOBEC3C, FOXC1, SAT2, MAP3K1, BKGD, EFNA4, LOC440434, C1QTNF9B, ZNF79, SNORA31, GAS6-AS1, BBLN, POC5, GGNBP2,
STAP2, TNK2, RNF141, KRT80, TIGD2, IQGAP2, LOXL4, MECR, GDPD5, MIR4709, UBXN1, ANAPC15, GOSR1, IFT25, PIDD1, ALG1L1P, CAPN1, ANAPC11, BPGM, FUT4, ROMO1, SNORD49B, ETV7, MRPL24, TMC6,
GTF3A, RAB11FIP4, TMEM106B, FSIP1, COX7C, CCDC74A, MTA2, SDF2, RASSF3, D2HGDH, NUDT2, SH3GLB2, IFNGR1, CEBPB, HSPA12B, PPDPF, DLG1-AS1, TCTN2, TMEM184A, SPPL2A, USP6NL, ALS2CL, LOC100506860, NDRG2, RAB11A,
CEL, WRAP73, CWC15, SHB, ABCA12, TNS4, GRAMD2A, GPX1, SMIM22, ALDH7A1, CWC25, PSMD3, GABARAPL1, MBOAT7, KRT10-AS1, LSM14B, MRPL11, NME1, RNF10, BCL2L1, TMEM126B, GPSM2, TMEM218, PIERCE1, UBAC2,
PSTPIP2, RPS3, PCNP, ARRDC1, CAMK2G, UQCRQ, EPOP, MTG2, CDK3, ST14, BANF1, GRB7, PIGT, ANKRD49, POLH, ZNRF3, NIT1, TBCA, SRGAP3, PTK7, AMZ2P1, MIR611, GALE, TEN1-CDK3, PPP1R3D,
NOL4L, MANBAL, LAMP1, MRPL49, G6PC3, PLEKHF1, MAFG-AS1, RALY, CDKN1A, SRSF9, ACSF2, GAS5-AS1, FAS, GDPD3, RTF1, PRXL2A, PLEKHG6, MIEN1, ZNF687, CST3, SHISA5, TKT, RNF214, HOXB3, SNORA71E,
LYPLA2, PGAP3, HES1, MYEOV, MTRFR, H19, PROSER2-AS1, EPS8L2, RHNO1, FYRD1, TOMM34, NPC2, CATSPER1, FAM89A, SPATA17, TMEM253, SRP14, HOXB9, TSEN54, S100A11, HEXA, GALM, SPINDOC, ADAMTS7, ARRB1,
OASL, LIG3, ATP5MG, MYO18A, ZFPL1, PSCA, TOB1, RPL19, RAD51D, PAXX, FXYD3, TGM2, MIR1182, SERINC5, TSPAN31, CRYBG2, MRPL27, NUSAP1, FSAF1, NFS1, ATXN7L3, SUZ12P1, SCARNA9, KRT18, RASL11A,
CDK2AP2, CFAP45, STARD3, JPT1, TMUB2, CCDC137, FLNB, PSAP, NOX1, RAD9A, METTL25B, EPHA2, LOC148709, GAS5, GLS2, LRRC20, XPC, SUZ12, SLC41A3, GDF15, PLEKHM1P1, FLAD1, SUMO2, HOXA5, ZNF552,
ZCCHC9, METTL13, WHAMM, RARA, PDRG1, ZDHHC6, CDH26, BUD13, ADAM10, BRMS1, AMZ2, YTHDF1, CBX3, RARG, ISCU, CCDC186, FBXL20, GOLGA7B, CHKA, ZFAS1, NME1-NME2, SNRNP25, THYN1, SYNRG, SLC16A5,
ERMP1, ALAS1, RNF135, GLCE, ZNF175, RAB5IF, CCDC51, SIRAL2, SYS1-DBNDD2, MAT2B, PPP1R2, EPB41L1, RNF167, NRAV, FAU, ARL6IP4, PLEKHM1, ZNF207, EXOSC1, RPL38, ORMDL3, FOXRED1, RNPEP, MRPL38, TENT2,
DYNLRB1, TGIF2-RAB5IF, ZNHIT2, LOC100505666, MBD6, PCLAF, C22orf23, CDC42BPG, TCEA3, TMEM40, PEX11G, TLE2, SCYL3, C3, ARAP1, TM7SF2, ZNF503, BAG1, NME2, ZC3H12A, EIF1AD, SLC50A1, SPNS2, LINC01530, HADH,
RPP38, TNFSF13, ANAPC16, SMPDL3B, STRA13, GRHL3, TTC9C, LDAF1, XRCC4, VAMP4, RNF208, LOC100134368, F11R, NXT1, PPARD, FAM241B, SEMA4D, PGCKA1, SEMA3B, OGFR, TEN1, MIR4728, SMUG1, CYB5B, GAD1,
MRPL58, MARK2, KRT8, BORA, ARID3A, SLC2A3, POGK, TOM1L1, RGL3, CACUL1, ARVCF, TRIM16, SYTL2, ZBTB3, TM9SF4, PPP1R26, TNNC1, UNC119, SNORD4B, HEXIM2, USP21, MLX, LOC100507656, NT5C, PLIN5,
TBK1, PI4K2A, ANKRD13D, NENF, MRPL46, SOX4, RAB1B, DBNDD2, ELF3, ZCRB1, ALDH1A3, C1orf35, NDFIP2, DUS1L, OSBPL2, LSR, GANAB, PHPT1, VPS29, EIF2S2, NFAT5, ANXA11, PIWIL4, TNFSF9, PRKCSH,
LOC399900, ZNF561-AS1, UNC13D, A4GALT, ERBB2, COPS7A, TAB3, ADAMTS13, TNFSF12-TNFSF13, KCNQ1, MRM2, MIR570, GCOM1, LOC100507217, RITA1, RPL23P8, PLAAT3, RUNDC1, FADD, HPS6, SLC35H1, TSKU, PSMD11, FIRRM, TMEM11,
CYB561, ZNF680, PTGES, ANKMY2, SPAG5-AS1, BEST1, FANK1, RPL12, AXIN2, TADA2A, LRRC37B, PRMT2IP, LTC4S, ALG5, JTB, GSTO2, BHLHE40, LOC728975, LAMTOR1, STAU1, RABL2A, MYH3, BMP4, SDF2L1, NSA2,
GATC, COMMD4, DHX35, PIP4K2B, DCPS, BMPR2, ZNF337, SLC11A2, C15orf40, CCDC191, DDT, AAGAB, DDTL, SNUPN, MTIF3, CACNB3, ALG8, C2CD3, SRPRA, PABPC1L, RPN2, BTF3, SNORA25, CNKSR1, DGKA,
NUDT14, MRNIP, COX8A, TTI1, CCDC87, MYO19, EGLN3, MRE11, ORMDL2, C6orf132, APTX, DPP7, GNG3, ARHGAP12, FOXJ2, RTN3, CAST, EPHX1, CTTN, LINC00482, ATF3, TJP3, GFM2, LINC00324, PFDN5,
SNORD42A, RPS24, EML3, PDCD7, GLMP, CATSPERG, PMEL, RABGAP1L, SPTLC2, UTP6, DCP1B, CES2, MACROD1, ABHD15, MRGBP, HMBS, GSTM3, FXYD5, CCDC57, HOXB7, THEM6, PIBF1, ESAM, CHRNA5, PACSIN3,
HIF1AN, PRCC, CEP57, METRNL, SLC35A2, PYM1, RAB20, SEPTIN9, IFT88, CFAP68, UQCC2, DCUN1D5, CLK2, KANK3, AATF, GCHFR, MIEF2, TRIP10, SRCIN1, LGALS9, CHCHD5, HSD17B8, CPNE1, LASP1NB, CDK1,
RFNG, PPP1CA, GGCT, EPN3, RPS17, HOMER1, TP53TG1, SNORD47, GPR35, ARF2P, ACBD6, RNF43, CLTA, SLC7A6OS, SMARCC2, TMA7, SNORD15B, ARHGAP27, AEBP2, TMEM160, ALDH3B2, MED22, SGSH, VPS37B, PET100,
RYK, PRKCD, COIL, ARPC3, NDUFS8, CLNS1A, ACER2, NHLRC3, SLC37A4, PIGV, PLEKHB1, DAZAP2, CORO1B, MRPL12, EFNA1, SCNN1A, GPR108, CSTF1, ATP5MC1, FDX1, SLC2A4RG, SLC4A3, PPM1D, ARHGEF11, IRF1,
ZNF195, CCNI2, DTX2, TFG, CMTM8, HINFP, SYS1, MZT2A, SPTSSA, RASSF7, NR2F6, RPLP1, DDX52, NRGN, SNX22, DPCD, BAIAP2, BLMH, TSLIG3C, TNFAIP2, TMCO1, RNF41, TMOD3, RPRD1B, SKA3,
EGLN1, PELI3, MSLN, ZNF385C, S100A14, UBE2C, SNHG7, ABLIM1, LTO1, MTX1, SLC8B1, PSMC3IP, WASHC1, NODAL, PPME1, RRM2B, NEK8, DDIT3, KCNJ5-AS1, PSME1, LINC00910, NR4A3, FAM86FP, RETREG3, SNAPIN,
TINCR, FOXO6, HDGF, COMMD7, CEMIP2, TUSC2, BLOC1S1, MIR4647, HSDL2, TMEM106C, CSNK1D, UFM1, MYO1D, SNORA21, TSSK6, MRPL10, NAXE, SH3BP2, PRDM1, BOLA1, GIPC1, SYNGR2, C11orf65, MEGF6, SPPL3,
BLCAP, MRPS31, HMCES, HMOX1, TIGAR

Low expression (745):
SUCLG1, SOCS5, SETD9, RANBP2, PWP1, RAB3A, SCYL2, POLR3B, COPS4, KAT5, BLTP3B, ZNF699, DDB1, WASHC4, SLC25A3, MGRN1, CTSW, RNASEH2C, MPL, ZFP91, PDHX, BMP2K, KRR1, SNORA53, NEDD1,
TMX2, METAP2, MIR761, PPP1R12A, C11orf71, UNC79, OSBP, PANK3, TBCEL, STRN, PRDM4, HELQ, IGHMBP2, RXYLT1, NDUFA12, PLXNC1, ZNF559-ZNF177, OSBPL8, ANKRD36B, NEU1, AMER1, FKBP5, EEA1, ATP6V1H, CBX5,
FTO-IT1, C11orf68, ATP2B1-AS1, ALG10B, FAM111A, GLIPR1, LOC728323, CRADD, RLIG1, UBR3, MEX3C, RELA, EIF3CL, DPF2, LOC100507460, ERCC6L2-AS1, SCYL1, NBN, TMED3, CDK17, ZNF543, LINC03124, ZW10, MEI1, UBE2V2,
MFSD8, KCTD17, SF1, ZNF221, PCDHGA10, SCFD2, ZNF254, DTX4, IFT38, ZNF177, RIC8B, MRPS18C, TMED8, PGRMC2, RNF19A, RBM7, SDHAF2, UTP20, STX5, NR2C1, CUL4B, PCDHGA6, SPACA6, PCDHGB1, SNX32,
FRYL, LOC731605, LSS, ZFAT, PCDHGA4, PCDHGA5, CREB1, SNORD46, DMXL1, PPIP5K2, CCDC22, AGO2, CPSF7, NOCT, IPO5P1, PCDHGB2, PCDHGB7, EIF3J, CHM, HCFC2, ZNF75A, PCDHGA2, LOC100287944, LCK, PCDHGA9,
PRKDC, ZKSCAN1, SOS1, BIRC6, PCDHGA7, SCLT1, STOM, DCTN1, MIR4657, PCDHGB6, PCDHGB4, COQ2, BCYRN1, PCDHGA11, NAA15, ZNF264, PCDHGA3, PCDHGA8, FAM111B, TMEM138, TUG1, TECTA, ACO2, ZFX, PCDHGC5,
ZNF559, ZFP91-CNTF, ZNF268, PCDHGC4, ZNF407, ZNF675, ZDHHC17, CFL1, ZNF304, OSGIN2, PCDHGB3, USP24, PCDHGB5, ZNF845, RBM23, PCDHGA12, GPR156, DVL2, GLS, FIBP, CYP51A1-AS1, TRAK2, KIDINS220, DEPDC4, MIR1281,
ZNF404, MIR4690, RPGRIP1L, PHF20L1, LYSMD3, CLP1, WDR44, ING3, ZNF350, ACTR6, FAM120C, INO80D, BBS10, MIR3198-2, RSPRY1, ZNRD2, ERCC6L, SMG1, ABRAXAS1, MUS81, PCDHGC3, TNRC6B, EIF3C, DGLUCY, MMGT1,
GNPTAB, TAF2, PCDHGA1, MED12L, RAB33B, ADHFE1, CYP51A1, PARPBP, SNORA5A, LIN54, ZNF595, FLJ42351, POMK, PIKFYVE, CCDC86, TEKT4P2, CTSL, PITPNB, ABCB6, TDG, KCNH4, KHDC1, SREBF2, TIGD7, TYW2,
ABHD18, WDR7, LOC732360, CCNT1, METTL25, NCOA7, ZFP30, ERCC6L2, DCUN1D4, TNPO1, RBM44, ZNF134, ATF7IP, NCOA2, MYADM, LNPEP, KCNC4, ASNSD1, DTX3, SMAD5-AS1, RC3H2, PRPF19, POLA2, NBEAL1, VN1R1,
CDIP1, LRP10, CELF5, ERCC4, TBR1, TLN2, NEK1, ARID2, CEP97, SQLE, PIP5KL1, SPG11, NOAZFP, MRPL1, ARL1, SNORD29, CNTF, ERICH6, APC, NAIF1, EID2, LOC100506544, SMAD4, TMPO-AS1, MAP3K2,
TENT4B, SPTBN1, MED19, ASXL2, PJA2, TTBK2, LOC100506713, RBM12B-AS1, PAQR3, CD4, PTCHD3P1, MRPL21, ASPHD1, TMPO, ANKRD50, NETO2, BOLA2, SON, RAPGEF2, CLIC2, ATP2B1, CHFR, GPATCH2L, AGO3, SGCE,
ACSL3, SMYD2, LPIN1, NDUFS1, MTERF2, ZCCHC24, GTF2A1, APIP, BCL6B, FRG1BP, MTDH, CHRM4, UBE2N, ZNF22, EID2B, RASA4CP, ZNRD2-DT, RASA4B, TTC31, FBXO27, RAB42, TIAM1, APC2, TRIM23, RAPGEF6,
THBS4, APPL2, ZC3H7A, GNAT2, PCNX3, CEP83-DT, DRAP1, AMPD1, ZNF141, NBPF12, ELMOD2, ZNF738, PI4KA, CLK4, CERCAM, MIEF1, PDPK1, ZSCAN5B, LEPR, ADGRF3, OLFM2, SSRP1, WDFY2, DNAJB7, NUCB1,
LANCL2, WAC, ANKRD6, PCDHB13, CPQ, GAB3, LATS1, PRKAR2A, FBXW11, AS3MT, YTHDF3, QKI, WDR47, CEP83, TSLIG3A, SNORD26, NXF1, BABAM2-AS1, KICS2, ZNF318, FAHD1, SLC13A4, GMCL1, SRGAP2B, CSNK2A3,
PCDHB9, RNGTT, ARID3C, C1QL3, RNF185, POLR3H, AP5B1, FBXL4, SLC36A1, DIP2B, PPP4R3B, EIF3J-DT, UBXN7, MRPL42, HAPSTR1, LOC100506634, ZNF655, DAAM1, LINC01011, ZDHHC5, VPS13B, LOC100134091, SF3B5, UBR1, DCBLD1,
MCM4, VEZT, ANKRD13C, SAMD13, ALDH1L2, SNORD28, BFSP2, TXNRD1, NME4, ZNF438, NINL, SIX1, ZNF426, ZSCAN16-AS1, NDUFA8, BMERB1, GRK5, GPR75-ASB3, NOL10, NHLRC4, UBFD1, PATL1, RBM5-AS1, WASHC3, STIP1,
GEM, SNORD30, VPS26C, DNAJC9-AS1, HMGCS1, MYBL1, ZC3H7B, GTF3C3, CEP290, CCDC59, LOC390806, C8orf33, RCBTB2, LRP6, LOC100652999, HECTD1, BTG1, WDR74, POLD2, LZTR1, MAPK8IP1, MTR, ASB3, IPO13, BDP1,
NT5DC3, NBAS, TCEA2, SLC9A6, MARF1, PLEKHH2, POLR1A, TRIP12, ZNF525, JADE1, LOC100506639, SNORD25, PES1, SDE2, ASAP1, PTAR1, TNFRSF13C, LOC100506922, NEURL4, MIR3652, CYB561A3, RAB38, PRICKLE1, PSMD12, MISFA,
FAM3C, ARID1B, MYO9A, HABP4, SETD7, ATE1OSP, LOC100506235, WASHC5, MBTPS2, CCNI, CMBL, GTF2H2C, ZNF75D, MRPS21, TKTL1, SCARNA27, SLC35A1, ZFAT-AS1, SCG2, PLK4, THAP9, KCNN1, PAPSS2, STARD7, NEXN-AS1,
EXOSC6, LTN1, FKBP1B, HBS1L, PHF23, PMCH, RAB30, NUDT22, HEATR5B, MTM1, POTEKP, ZNF726, ZBTB1, CCDC28B, KLHL15, TRIM52-AS1, SENP6, ENTPD5, LINC01128, SLC26A2, GPR62, FEM1B, USP34, RASA4, TMEM263,
PTCH2, DDI2, VPS35L, AREL1, NEK7, PCNX4, SCD, ATG2B, KDM1B, ZNF780B, GEMIN2P2, MLXIP, YLPM1, PKD2L2, VPS13A-AS1, KPNA5, AMMECR1, RAD54L2, SOX12, SPTY2D1, ELP1, TTLL12, HSPA8, ZNF689, SNORA4,
ZNF283, MBLAC2, HIPK3, ZBTB40, SLC16A1, C18orf54, ZYG11B, RRAGC, STARD7-AS1, CNN3, DHX29, OTUD6B-AS1, USP28, PNPLA8, IPO11, RINT1, RO60, STXBP5-AS1, KNL1, FUNDC2, GLCCI1, LTA4H, NAA30, NBPF11, RIF1,
NUP155, GOPC, SEC24A, RASL11B, UQCC6, PLA2G4C, GAS2L3, LOC344967, CYLD, CARNMT1, ZNF772, GPR135, RBM22, CFAP20DC, EHBP1, HSPB6, MAP3K11, PRPS1, PDE4B, RSPH3, CLASP1, FBXO31, RTL8B, KLHL18, SNX29,
RTCB, REV3L, HTT, DLGAP3, REL, SEC31A, LOC644762, MN1, MAPRE2, XPO6, DUSP11, RELCH, CARD8-AS1, UBR4, UBR5, AFAP1L1, LIMS1, EID1, SEL1L, VAC14, KCTD14, PLAC8, SNORA50A, DDHD1, STRIP1,
PLCD4, CNOT6L, CORO6, MAP3K20-AS1, PMM1, CDR2, QSER1, VIRMA, ELF2, CEP350, MRPL19, AGFG1, ZFP36L2, OTUD6B, LRP4-AS1, SLC2A9, TCP11L2, HDGFL3, LOC100508329, MIR4453, NAPEPLD, L3MBTL2, DCAF4, SYNGR1, CD99L2,
DMC1, TTC28, ARHGEF25, DIAPH3, CREB5, LOC100132356, MED23, DYNC1LI1, PWWP2A, POLDIP3, PLPBP, VPS54, ZEB1-AS1, EIF2B2, H4C3, METAP1D, C5orf24, KDM6A, EP300, SLC25A17, SH3PXD2A, DNAJB9, LNPK, HMBOX1, RASD1,
DYNC1H1, EMP3, ZNG1B, MIGA1, TIMM17A, NHLRC2, MTAP, CLASP2, CKAP2L, KLHL29, SLC7A11-AS1, TAF1L, FUS, EIF2B3, EIF4ENIF1, PYGM, NFIX, MTPAP, CBS, DERL1, DOP1A, ALG13, MAN1A2, CCDC157, LOC100132215,
NOMO2, ZNF300, LOC100272217, ZNF461, HEATR3, PTGDR2, LOC730183, ABR, GTSE1-DT, PDE4C, ANAPC1, CCDC93, EVL, TTC28-AS1, ARL2BP, USP46, SNRNP27, SPTAN1, INSIG1, CENPF, MTCL1, SF3A1, BCLAF1, IDI2-AS1, KRCC1,
KIF2A, ASB14, VBP1, BPNT2, KLF7, GMFB, YWHAH, ATOH8, EEF2K, DUSP7, PDSS2, ACAP1, YIPF5, CYCS, EIF2S1, FBXO33, NEDD4L, USP13, RPP30, TIAM2
